Gene list: PMC10478443__F4
Species: Homo sapiens
Database: Harmonizome dataset PFOCR Pathway Figure Associations 2024
Description: Functional enrichment analysis of IGF2BP1 regulated pathways in B-ALL (Pathway Figure Optical Character Recognition, )
Study: PMC10478443
Link: https://pfocr.wikipathways.org/figures/PMC10478443__F4.html
Set type: pathway
Association: protein-pathway associations extracted from figures in published literature
Measurement: association by literature curation

Genes (211):
ABCA1, ABCF2, ACADSB, ACADVL, ADNP, AGER, AK4, AKAP12, ALYREF, AMBP, APOBEC3C, APP, ASNS, ATF3, ATF5, BAX, BCAT1, BCL9, BHLHE40, BNIP5, CALR, CBL, CCND2, CCNF, CD109,
CD300A, CD40, CD9, CDKL5, CEBPB, CKAP4, COX10, COX7B, CPT1A, CRKL, CRMP1, CSF1, CSTF2, CTIF, CUX1, CYCS, DCAF13, DDIT4, DDX39A, DHCR7, DHX15, DKC1, DUSP1, EDEM1, EFTUD2,
ERG, ERN1, ETF1, FADS1, FADS2, FHIT, FLRT3, FLT3, FOXO1, FUS, G6PD, GADD45A, GAREM1, GBE1, GNG7, GOT2, GPI, GSR, HEG1, HLA-DMB, HLA-DQA2, HMGB1, HNRNPL, HNRNPR, HNRNPU,
HSPD1, ICAM1, IDH1, IGF2BP1, IL1RAP, INSIG1, IRAK1, IRS2, ISG20, JAG1, JUN, KARS1, KDM6B, KLF10, KLF13, KLF2, KLF6, KRAS, LDHA, LGALS9, LRP1, LTV1, MAFF, MAP2K2, MAP3K15,
MAP3K9, MAPK1, MEF2A, MKKS, MLLT11, MSR1, MXD1, NAT10, NDUFA6, NDUFS2, NENF, NES, NFIL3, NOL11, NRP1, NUP62, OAT, P4HA1, PDK1, PEBP1, PER1, PES1, PIK3IP1, PIK3R6, PLAG1,
PLEK, PLK1, PNO1, PNP, POP1, POU4F1, PPIA, PPP1R15A, PRDX1, PRKCB, PRKX, PROX1, PRPF19, PRXL2A, PSAT1, PSMA2, PSMA3, PSMA4, PSMB2, PSMB7, PSMC2, PSMD1, PSMD12, PSMD2, PSME3,
PTBP1, PTBP3, PTGER4, PTPN22, PUS7, RAG1, RAN, RAP2A, RASSF2, RHOB, RHOT2, RNASET2, RPA1, RRM2, RUNX1, S1PR2, SENP3, SERPINH1, SH2B3, SHANK3, SKAP2, SLC2A3, SOD1, SOX11, SP1,
SP2, SREBF1, SRSF1, SRSF2, STARD4, STYX, SURF1, SYNJ1, TCEA1, TET2, TF, TFRC, TGFB1, TIMM17A, TIMM50, TLR3, TMED2, TMEM97, TNFRSF10B, TNFRSF13C, TOMM22, TOMM40, TP53INP1, TRIB3, TSR1,
TXNRD1, UNG, UTP20, WDR12, WDR4, WDR46, WDR77, YWHAB, YWHAE, ZDHHC9, ZFP36L1
